peptide modification (GO:0031179)
Danio rerio, FishEnrichr library GO Biological Process GeneRIF Predicted zscore

Set type: genes predicted for the term from their co-expression with genes already linked to it

Genes (64):
- foxq1a (forkhead box Q1a)
- irf3 (interferon regulatory factor 3)
- dusp6 (dual specificity phosphatase 6)
- myo1cb (myosin Ic, paralog b)
- sox5 (SRY-box transcription factor 5)
- kdm6bb (lysine demethylase 6B b)
- lrp5 (low density lipoprotein receptor-related protein 5)
- kdm6ba (lysine demethylase 6Ba)
- piezo1 (piezo type mechanosensitive ion channel component 1 (Er blood group))
- fgfr2 (fibroblast growth factor receptor 2)
- irf7 (interferon regulatory factor 7)
- osbpl2b (oxysterol binding protein-like 2b)
- notch3 (notch receptor 3)
- ntn5 (netrin 5)
- slc26a2 (solute carrier family 26 member 2)
- hmgcs1 (3-hydroxy-3-methylglutaryl-CoA synthase 1 (soluble))
- inppl1a (inositol polyphosphate phosphatase like 1a)
- vgll4b (vestigial-like family member 4b)
- col12a1a (collagen, type XII, alpha 1a)
- grhl1 (grainyhead like transcription factor 1)
- ahr2 (aryl hydrocarbon receptor 2)
- tp63 (tumor protein p63)
- vclb (vinculin b)
- tnfrsf1a (tumor necrosis factor receptor superfamily, member 1a)
- myo5b (myosin VB)
- cav1 (caveolin 1)
- pkz (protein kinase containing Z-DNA binding domains)
- trappc11 (trafficking protein particle complex subunit 11)
- rgs2 (regulator of G protein signaling 2)
- twist3 (twist3)
- kita (KIT proto-oncogene, receptor tyrosine kinase a)
- twsg1a (twisted gastrulation BMP signaling modulator 1a)
- zdhhc16a (zDHHC palmitoyltransferase 16a)
- cavin1b (caveolae associated protein 1b)
- ptgdsb.1 (prostaglandin D2 synthase b, tandem duplicate 1)
- tfap2c (transcription factor AP-2 gamma (activating enhancer binding protein 2 gamma))
- notch1b (notch receptor 1b)
- top2b (DNA topoisomerase II beta)
- mmp15b (matrix metallopeptidase 15b)
- lum (lumican)
- klf9 (KLF transcription factor 9)
- aqp3a (aquaporin 3a)
- csrp1a (cysteine and glycine rich protein 1a)
- mmp14b (matrix metallopeptidase 14b (membrane-inserted))
- klf6a (KLF transcription factor 6a)
- tgfb1a (transforming growth factor, beta 1a)
- jupa (junction plakoglobin a)
- slc20a1b (solute carrier family 20 member 1b)
- il4r.1 (interleukin 4 receptor, tandem duplicate 1)
- ocrl (OCRL inositol polyphosphate-5-phosphatase)
- macf1a (microtubule actin crosslinking factor 1a)
- sox4b (SRY-box transcription factor 4b)
- erbb3a (erb-b2 receptor tyrosine kinase 3a)
- diaph2 (diaphanous related formin 2)
- rnpc3 (RNA-binding region (RNP1, RRM) containing 3)
- mmp14a (matrix metallopeptidase 14a (membrane-inserted))
- akt2 (AKT serine/threonine kinase 2)
- col1a1b (collagen, type I, alpha 1b)
- egr1 (early growth response 1)
- wwtr1 (WW domain containing transcription regulator 1)
- col12a1b (collagen, type XII, alpha 1b)
- creb3l2 (cAMP responsive element binding protein 3 like 2)
- il6st (interleukin 6 cytokine family signal transduce)
- hspg2 (heparan sulfate proteoglycan 2)
